18321301-Table2a
Homo sapiens, Harmonizome dataset GeneSigDB Published Gene Signatures

Study: PMID:18321301
Link: http://genesigdb.org/genesigdb/signaturedetail.jsp?signatureId=18321301-Table2a
Set type: PubMedID
Association: gene-PubMedID associations by PubMedID of publication reporting gene signature
Measurement: association by data aggregation

Genes (18):
- HDAC9 (histone deacetylase 9)
- BIRC3 (baculoviral IAP repeat containing 3)
- CXCR4 (C-X-C motif chemokine receptor 4)
- MS4A1 (membrane spanning 4-domains A1)
- GABBR1 (gamma-aminobutyric acid type B receptor subunit 1)
- CXCL13 (C-X-C motif chemokine ligand 13)
- PTPRC (protein tyrosine phosphatase receptor type C)
- IGLC2 (immunoglobulin lambda constant 2)
- HLA-DMA (major histocompatibility complex, class II, DM alpha)
- HLA-DQB1 (major histocompatibility complex, class II, DQ beta 1)
- CSF2RB (colony stimulating factor 2 receptor subunit beta)
- CYRIA (CYFIP related Rac1 interactor A)
- ERBB2 (erb-b2 receptor tyrosine kinase 2)
- IL7R (interleukin 7 receptor)
- FCMR (Fc mu receptor)
- ASRGL1 (asparaginase and isoaspartyl peptidase 1)
- CD48 (CD48 molecule)
- HLA-DQA2 (major histocompatibility complex, class II, DQ alpha 2)
